Organism: Candida parapsilosis CDC317
Source: Gene Ontology annotations
Aspect: cellular component
Evidence codes: IEA electronic annotation

Genes annotated directly (2):
- ATP7: part of, IEA
- ATP4: part of, IEA

GO term: proton-transporting ATP synthase complex
A proton-transporting two-sector ATPase complex that catalyzes the phosphorylation of ADP to ATP during oxidative phosphorylation. The complex comprises a membrane sector (F0) that carries out proton transport and a cytoplasmic compartment sector (F1) that catalyzes ATP synthesis by a rotational mechanism; the extramembrane sector (containing 3 a and 3 b subunits) is connected via the d-subunit to the membrane sector by several smaller subunits. Within this complex, the g and e subunits and the 9-12 c subunits rotate by consecutive 120 degree angles and perform parts of ATP synthesis. This movement is driven by the hydrogen ion electrochemical potential gradient.
Identifier: GO:0045259
Synonyms: F1-F0 complex; hydrogen-translocating F-type ATPase complex; hydrogen-transporting ATP synthase complex
Parent terms: is a proton-transporting two-sector ATPase complex; is a cation channel complex; is a respiratory chain complex; is a catalytic complex
